microRNA set: GUCUUAC
Species: Homo sapiens
Database: miEAA, miRBase Seed family mature

microRNAs (2):
- hsa-miR-200c-5p
- hsa-miR-550a-3p
